Cell type: Pan-macrophage, Adipose tissue
Species: Homo sapiens
Database: CellMarker 2.0
Papers: Senescence-associated β-galactosidase in subcutaneous adipose tissue associates with altered glycaemic status and truncal fat in severe obesity. Diabetologia 2020 (PMID 33125520)
Tissue: Adipose tissue
Condition: normal

Marker genes (1):
- CD68 (CD68 molecule): experiment (PMID 33125520)
